Organism: Homo sapiens
Source: miEAA, miRWalk GO mature

microRNAs (34):
hsa-let-7a-5p hsa-let-7b-5p hsa-let-7e-5p hsa-miR-106a-5p hsa-miR-130b-5p hsa-miR-140-5p hsa-miR-149-5p hsa-miR-150-5p hsa-miR-155-5p hsa-miR-16-5p hsa-miR-17-5p hsa-miR-181b-5p hsa-miR-181d-5p hsa-miR-182-5p hsa-miR-193b-3p hsa-miR-194-5p hsa-miR-200b-3p hsa-miR-200c-3p hsa-miR-20a-5p hsa-miR-21-5p hsa-miR-222-3p hsa-miR-23b-3p hsa-miR-25-3p hsa-miR-26b-5p hsa-miR-30a-3p
hsa-miR-30c-5p hsa-miR-335-5p hsa-miR-374a-5p hsa-miR-429 hsa-miR-505-5p hsa-miR-615-3p hsa-miR-9-5p hsa-miR-92a-3p hsa-miR-941

microRNA set: GO0003823 antigen binding
